# positive regulation of mitotic cell cycle (GO:0045931)

Organism: Danio rerio
Source: FishEnrichr library GO Biological Process GeneRIF Predicted zscore
Set type: genes predicted for the term from their co-expression with genes already linked to it

Genes (71):
myb, dusp6, nfkb1, ednraa, ism1, myo1cb, hey1, pkd2, scube3, tgfb1a, rac2, myd88, plcg1, itga5, foxo1a, cdh5, il6st, igf2b, kdm6bb, jupa, pard6gb, gli1, ccdc80, ybx1, rpl5a,
stat6, csrnp1a, lbx2, ltbp3, wasb, ahr2, septin9b, fzd2, abcc6a, pdgfrb, rpl3, prpf8, adgrg1, net1, ccm2, kitlga, notch1b, klf2b, col12a1b, ddit3, id3, lrp5, nes, serpine1, tbx2b,
traf6, canx, msna, vgll4b, yap1, rag1, ptbp1a, cemip2, zap70, foxo4, efnb2b, piezo1, ctsk, akt2, quob, inppl1b, erbb2, klf6a, myh10, krt8, cbfb
